Organism: Homo sapiens
Source: Harmonizome dataset GeneSigDB Published Gene Signatures
Set type: PubMedID
Association: gene-PubMedID associations by PubMedID of publication reporting gene signature
Measurement: association by data aggregation

Genes (96):
- SLC30A1 (solute carrier family 30 member 1)
- CXCL6 (C-X-C motif chemokine ligand 6)
- CCN4 (cellular communication network factor 4)
- RRAD (RRAD, Ras related glycolysis inhibitor and calcium channel regulator)
- TGM2 (transglutaminase 2)
- CCDC183 (coiled-coil domain containing 183)
- ATOH8 (atonal bHLH transcription factor 8)
- TGFB2 (transforming growth factor beta 2)
- FBXL20 (F-box and leucine rich repeat protein 20)
- STEEP1 (STING1 ER exit protein 1)
- NRG1 (neuregulin 1)
- SLC40A1 (solute carrier family 40 member 1)
- CD55 (CD55 molecule (Cromer blood group))
- C21orf91 (chromosome 21 open reading frame 91)
- TPRA1 (transmembrane protein adipocyte associated 1)
- RASSF8 (Ras association domain family member 8)
- ARFGEF2 (ARF guanine nucleotide exchange factor 2)
- INSR (insulin receptor)
- NRXN3 (neurexin 3)
- FBXO32 (F-box protein 32)
- RNF144B (ring finger protein 144B)
- CLCN4 (Cl-/H+ antiporter 4)
- CSF2RB (colony stimulating factor 2 receptor subunit beta)
- PDP2 (pyruvate dehydrogenase phosphatase catalytic subunit 2)
- EPPK1 (epiplakin 1)
- NMT2 (N-myristoyltransferase 2)
- KRT7 (keratin 7)
- WFDC1 (WAP four-disulfide core domain 1)
- CLN8 (CLN8 transmembrane ER and ERGIC protein)
- ATG13 (autophagy related 13)
- ATF3 (activating transcription factor 3)
- HIPK3 (homeodomain interacting protein kinase 3)
- CXCL5 (C-X-C motif chemokine ligand 5)
- COL12A1 (collagen type XII alpha 1 chain)
- ALDH1L2 (aldehyde dehydrogenase 1 family member L2)
- CH25H (cholesterol 25-hydroxylase)
- EBP (EBP cholestenol delta-isomerase)
- CXCL8 (C-X-C motif chemokine ligand 8)
- LPP (LIM domain containing preferred translocation partner in lipoma)
- PLEKHA2 (pleckstrin homology domain containing A2)
- TGFBR1 (transforming growth factor beta receptor 1)
- MMP3 (matrix metallopeptidase 3)
- CNN1 (calponin 1)
- CXCL1 (C-X-C motif chemokine ligand 1)
- LMCD1 (LIM and cysteine rich domains 1)
- RUNX1 (RUNX family transcription factor 1)
- SLC7A11 (solute carrier family 7 member 11)
- FMOD (fibromodulin)
- IL7R (interleukin 7 receptor)
- CYFIP2 (cytoplasmic FMR1 interacting protein 2)
- THAP6 (THAP domain containing 6)
- DACT1 (dishevelled binding antagonist of beta catenin 1)
- PLCB4 (phospholipase C beta 4)
- KLHL24 (kelch like family member 24)
- LNPEP (leucyl and cystinyl aminopeptidase)
- EIF2AK4 (eukaryotic translation initiation factor 2 alpha kinase 4)
- COL4A1 (collagen type IV alpha 1 chain)
- ELL2 (elongation factor for RNA polymerase II 2)
- TCEA3 (transcription elongation factor A3)
- TAFA5 (TAFA chemokine like family member 5)
- SDE2 (spliceosome associated SDE2)
- JMY (junction mediating and regulatory protein, p53 cofactor)
- GPRC5A (G protein-coupled receptor class C group 5 member A)
- CCND2 (cyclin D2)
- RSPO3 (R-spondin 3)
- RGPD8 (RANBP2 like and GRIP domain containing 8)
- RIPK3 (receptor interacting serine/threonine kinase 3)
- SOD2 (superoxide dismutase 2)
- SLC16A6 (solute carrier family 16 member 6)
- PMCH (pro-melanin concentrating hormone)
- ANKRD6 (ankyrin repeat domain 6)
- LYN (LYN proto-oncogene, Src family tyrosine kinase)
- DOK1 (docking protein 1)
- CCDC148 (coiled-coil domain containing 148)
- ANTXR1 (ANTXR cell adhesion molecule 1)
- PTP4A1 (protein tyrosine phosphatase 4A1)
- SOX4 (SRY-box transcription factor 4)
- PPP2R1B (protein phosphatase 2 scaffold subunit Abeta)
- CDK14 (cyclin dependent kinase 14)
- KCNE4 (potassium voltage-gated channel subfamily E regulatory subunit 4)
- IGF2 (insulin like growth factor 2)
- IFI44L (interferon induced protein 44 like)
- HFE (homeostatic iron regulator)
- BEX5 (brain expressed X-linked 5)
- TPD52 (tumor protein D52)
- PDXK (pyridoxal kinase)
- SDCCAG8 (SHH signaling and ciliogenesis regulator SDCCAG8)
- AGFG1 (ArfGAP with FG repeats 1)
- SFRP4 (secreted frizzled related protein 4)
- KLF5 (KLF transcription factor 5)
- MAFB (MAF bZIP transcription factor B)
- SNX4 (sorting nexin 4)
- PIGO (phosphatidylinositol glycan anchor biosynthesis class O)
- RRAGD (Ras related GTP binding D)
- RBM42 (RNA binding motif protein 42)
- GNL3L (G protein nucleolar 3 like)

Gene set: 18381423-SuppTable1b
Study: PMID:18381423
Link: http://genesigdb.org/genesigdb/signaturedetail.jsp?signatureId=18381423-SuppTable1b
